nasal gland mesenchyme
Mus musculus, Alliance of Genome Resources curated wild-type expression

Identifier: EMAPA:38125
Parent terms: part of nasal gland
Child terms with annotated genes: lateral nasal gland mesenchyme (1); maxillary sinus gland mesenchyme (1); medial nasal gland mesenchyme (1); Steno's gland mesenchyme (1)
Aspect: anatomical structure

Genes expressed here (1):
- Fgf10 (fibroblast growth factor 10): (TS23, RNA in situ) PMID:38921483
